# negative regulation of interferon-beta production

Organism: Gallus gallus
Source: Gene Ontology annotations
Aspect: biological process
Evidence codes: IEA electronic annotation

Any process that stops, prevents, or reduces the frequency, rate, or extent of interferon-beta production.

Genes annotated directly: involved in, IEA (7):
- CACTIN (cactin, spliceosome C complex subunit)
- REL (REL proto-oncogene, NF-kB subunit)
- YY2 (YY2 transcription factor)
- PTPRS (protein tyrosine phosphatase, receptor type S)
- PPM1B (protein phosphatase, Mg2+/Mn2+ dependent 1B)
- MORC4 (MORC family CW-type zinc finger 4)
- TRAIP (TRAF interacting protein)

Identifier: GO:0032688
Synonyms: down regulation of interferon-beta production; down-regulation of interferon-beta production; downregulation of interferon-beta production; negative regulation of IFN-beta production
Parent terms: is a negative regulation of type I interferon production; is a regulation of interferon-beta production
Regulates: negatively regulates interferon-beta production
